Organism: Canis lupus familiaris
Source: Gene Ontology annotations
Aspect: biological process
Evidence codes: IEA electronic annotation

Genes annotated directly: involved in, IEA (5):
- CRY2 (cryptochrome circadian regulator 2)
- PER1 (period circadian regulator 1)
- PHB1 (prohibitin 1)
- CLOCK (clock circadian regulator)
- CRY1 (cryptochrome circadian regulator 1)

GO term: negative regulation of nuclear receptor-mediated glucocorticoid signaling pathway
Any process that stops, prevents or reduces the frequency, rate or extent of nuclear receptor-mediated glucocorticoid signaling pathway.
Identifier: GO:2000323
Synonyms: negative regulation of glucocorticoid receptor signaling pathway; negative regulation of glucocorticoid receptor signalling pathway
Parent terms: is a negative regulation of intracellular steroid hormone receptor signaling pathway; is a regulation of nuclear receptor-mediated glucocorticoid signaling pathway
Regulates: negatively regulates nuclear receptor-mediated glucocorticoid signaling pathway
